Set: intermediate stratum of m1AD
Species: Mus musculus (genes given as human orthologs)
Database: Harmonizome dataset Allen Brain Atlas Adult Mouse Brain Tissue Gene Expression Profiles
Set type: tissue
Association: gene-tissue associations by differential expression of gene across tissues
Measurement: gene expression by in situ hybridization

High expression (732):
SEPTIN12, MIS18BP1, UBL4B, DDX21, CYTH4, POFUT1, RHBG, RAMP1, ACTN2, LRIT2, SLC25A29, ZNF551, NADK2, FCN1, GPC5, C4orf46, GP1BB, OR1N2, TRIM21, CLDN7, PPA2, PPP1R27, NMRAL1, ADH4, TREM1,
PPP1R3D, KLHL1, LYPD4, ELP4, LIG4, IGSF10, DUSP11, POLR1C, LAMP3, PKIB, CCDC39, SLC24A4, ZBTB2, COL15A1, SCP2D1, BMP4, ZBTB7B, BICD2, LOC100505767, MICB, BANF2, CD83, RNASE12, TTK, FLNC,
ZMYM6, SH3YL1, OR4N5, CCL28, DOK3, NR2E1, L3MBTL1, TFCP2L1, AP1S2, TCEAL7, CLPB, LIMS2, ALDOB, PPT2, MED12L, C8orf76, HELT, SPINK1, CEP112, NBAS, PPARGC1B, RSAD2, KAT8, ZNF606, MTHFS,
DSG3, NPM3, RDH10, DOC2A, MAP3K2, AXDND1, OR1S1, ATP13A1, FANCI, CFAP44, H2AC15, DYNLRB2, LHFPL4, ZNF639, OPLAH, GABRR1, CACNA1S, FCRL1, SLX4IP, UBE2E1, SLC25A41, NR2F2, ARRDC3, RHBDD1, AHCTF1,
PLSCR5, ADAMTS3, C20orf96, NCR1, ZNF14, SPINDOC, TMEM185A, FBXL13, GSTO2, HIGD1C, ZNF773, GHDC, ANKRD39, ZFYVE16, IGDCC3, TWIST2, OR51E1, SPMIP8, TTC12, TAS1R1, CFAP100, KYAT1, DZIP3, CASKIN1, USP40,
PDLIM5, ZNF354B, TMEM71, BPIFB3, DOP1B, ASL, ANGPT4, NPFF, GOT1L1, ZNF467, FAM174A, CSRP3, ZMYND10, ZBTB39, COL16A1, OGFOD1, TMEM52, VWA5B2, BACE1, MYBPH, SOX15, DNAH12, HMBS, SLC25A43, DNAAF3,
ONECUT2, SLC8A3, LCN9, KMT2E, ADIPOQ, EPHA10, CMA1, NECAP2, ATG2B, C8orf82, SETX, CD164L2, AK7, FLYWCH1, TRUB1, URM1, BRCC3, HPSE2, MORC3, ZSCAN26, NUDT14, RXFP2, MXD1, PCDHA3, TBPL2,
RAB9B, FARSB, ADCY7, CACHD1, SBK3, RALGAPB, SLC34A2, IGSF5, IDS, FXR2, PILRB, LRRC43, ONECUT1, GYS2, TTC16, KBTBD4, SNX3, PCDH18, PIK3C2A, AMPD1, NEURL2, ZNF804B, IL10, PTPN14, LIN37,
NFKBIL1, FBXO28, RPL27A, SUCLG2, NPRL3, ZFP62, SPNS3, GSPT2, SUCO, MAP2K3, RFX7, CUBN, EPHA8, PIGH, MAP1S, IGSF8, ZFP64, AKAP7, FRMD4A, KDM4C, CDC7, OGFOD2, DRC11, CCNL1, DNAI3,
HGF, KIDINS220, TTLL10, CLNK, CHFR, MAPK8IP3, SLC22A16, CCL1, SH2B2, TRIM40, RASSF1, KIF24, AGMO, PDLIM4, NRG3, UBAP2, ZP2, CCSER1, SS18, HEPACAM2, ARRB2, SGPL1, YTHDC2, DLEC1, TSNAXIP1,
LRRC36, C17orf75, PPP1R3A, ANKUB1, STOML3, CDH24, SOCS3, CXCR4, SLC22A17, BMF, YARS2, MYO1F, SFT2D1, MAB21L1, SH3RF1, SERPINA7, PPIL6, CEP295, TRIM66, GFRA3, MTARC1, LRFN5, PKIA, ANGPTL3, ROPN1L,
SCARF2, TXNDC8, CSF3R, DEF8, FBXL8, AXIN2, SLC26A5, SUSD2, RENBP, CYP2C9, PDXK, CCDC121, SLC2A2, GPRC5A, RPL37A, HK3, SIRPB1, VMO1, ABCB4, OPRL1, SLC10A2, TRMT13, RWDD2A, CDK15, CYP17A1,
RASL12, VN1R4, CCDC89, SPAG5, ABCB10, TM7SF3, TTC7A, SRPK3, USP31, MINAR2, OR13C8, SLC35D2, OR4D6, MRM2, RARRES2, OAS3, TUBGCP3, PTCHD1, ZNF23, TMEM170A, SLCO4C1, SUMO1, SLC2A9, ZNF616, ARHGAP19,
SACK1G, TARBP2, LCTL, NAP1L5, ICMT, PUM1, ASB10, C10orf53, HCAR2, HNF4G, CR1L, OPHN1, TMEM212, XYLB, CFAP141, SLFN5, SEMA3F, CYP2J2, BNC2, AASS, NR0B1, FMO5, ABCC4, ATG5, CCN5,
FAM149A, VPS18, OAT, PREX2, ANKRD13D, DHX9, SELENOS, CCDC138, TMPO, TMEM67, OPALIN, FXYD3, CBFA2T3, RASA2, EXOC1, MASTL, ZNF689, ADAMTS10, KLK3, CPA3, DYNC2LI1, EMC8, SOWAHD, TTLL9, ARHGEF15,
ARID1B, MAD1L1, OR10Q1, PLA2G4E, CHD8, PRIM1, OBI1, EFHC2, TULP3, DNAJC27, MCM7, TMEM33, HECW1, TGIF2LX, KCNMB1, CA9, CCR10, FOXF2, ZBTB11, FAAP20, TBC1D16, TEKT4, RNASE13, NIPSNAP1, TRPM7,
NUDT11, MEIOC, LY6G6D, ICA1L, AIPL1, CD53, TMEM39A, HS6ST2, MID2, FAM227A, NPHP3, MSANTD3, GABRA1, AMPD3, MRPL4, ATP8A1, KRT6B, RFLNB, RPL26, SYN2, ATE1, WDR33, GALNT6, INIP, SLC35A4,
ANKRD2, VWC2, CASP8, CHCHD1, POU4F1, NDUFAF8, RIC1, TMTC4, RTF1, USF2, KIFC2, ZFP30, GNPTAB, SIRT4, SOX9, LENG9, GRM7, KCNA2, FCGBP, C6orf15, SNRPN, SHC3, NOVA1, TINF2, CIMIP6,
HJV, DGKQ, MBD5, CSTF2, WWP2, DENR, DOK2, FOXJ2, CAPSL, STRA13, SIT1, CASC3, ACP7, SAXO2, ZNF585A, IFNA4, LSM14A, SPMAP1, RNASE11, GIMAP4, ZNF511, EPHA2, CCND1, GTPBP1, NFATC3,
LRRK1, EME1, TSPAN6, MAB21L4, AGBL5, SPAG6, SCRIB, ALG6, ARMCX1, HOXB13, SCGN, TMX4, VSIR, DLL1, DKK1, DNAJB7, LETM1, UBQLN2, SMCO1, SEMA3C, SERPINF1, NR2C2, SPOUT1, KPNA6, CCDC97,
FKBP10, NAP1L3, STAT6, CALCRL, PDE3B, GK, ASCC1, PI4KA, CLCN7, RIIAD1, D2HGDH, CFAP95, CDC23, CYP4F22, ST3GAL6, CMKLR2, CORIN, ACTR10, CEP128, GLRA3, SH3GL3, CLEC1B, RFX1, COLGALT1, SETDB1,
TTYH3, GPA33, GZMA, B3GNT7, NECTIN2, EMP2, CBLN2, CPSF6, SEMA6A, MEIG1, SLC18A1, GLOD5, LYPD6B, MCOLN1, SF3A3, SRP72, HOXA9, GPR35, PRR18, ODAD1, SLC35E3, GAP43, CCDC120, C17orf67, PAQR6,
DHX36, TMCO1, STKLD1, SRFBP1, PTPRH, HUWE1, SECISBP2, C7orf25, ANTKMT, SP4, MAB21L3, ZNF385A, PTGS1, RIOK1, RPS8, TBCE, ALG10, EBF1, GC, RAD23B, MYCBP2, FFAR2, FOXA3, FANCD2, BCL10,
RGMA, HERPUD1, NDUFS6, SLC1A6, SRD5A3, NANOG, ELP3, CR2, RAB31, PLK5, ARHGAP5, SLC10A6, QPCTL, ACSF3, AP3M1, CRYBG1, PTPN1, CUL7, MON1B, WDR4, XKR6, TFAP2C, PTPN21, GRK2, NAALADL2,
PQBP1, HCRTR2, PLXNA1, CD207, LAX1, TRIM10, HDAC11, SACK1D, STARD5, POLR2F, SPIN4, SPRR3, SLC22A23, GDPD3, HTRA2, GPAT4, TRIM63, CENPP, TRAPPC12, SYDE2, OR56A3, EIF5, VASH1, CIMIP5, GJA1,
ZNF595, PRPS1L1, PHLPP2, SHROOM2, HSF4, FSIP1, SH2D7, PRPF4, ZNF3, AIDA, RPS15A, EPB41L4B, APH1B, GOLT1A, SERPINB8, SFXN4, GMPS, ROBO1, ATXN7L1, SHCBP1L, PDGFRA, IFT88, CPSF1, UACA, HAUS6,
ZNF608, HDAC10, CAPRIN2, CLIP1, PADI4, MEX3C, GON4L, AP3B1, TMEM240, NEXN, SQLE, PCDHB15, MAGEE1, ARHGEF12, PARD3, UBR3, MBOAT7, B3GNT1, BPIFA3, PRKX, CAPZA3, PDE6B, DNAH2, LDLRAD3, HPDL,
RGS18, FERMT2, QTRT1, STX16, BCL11A, TACR3, C16orf46, UNC80, CHSY1, ZNF438, WBP2NL, KRT12, NYNRIN, UHMK1, CLCN1, PRKN, TMEM109, CENPO, GALR2, IER3IP1, PJA1, KIF13B, EIF3I, UPK3B, PFDN5,
TP53, BBS9, ALDH4A1, VWA3A, BLTP1, APOH, ATRIP, CAMTA1, PKP4, DYNC2H1, DNAH5, CLIP2, DNASE1, BRCA1, BMS1, RTRAF, KCNK7, SPECC1L, KLHL36, AASDHPPT, SNX32, PCDHA10, SNX22, ANAPC5, AGRP,
LRP1B, MTNAP1, NEU4, PLK4, CFAP65, ECE2, KCNK4

Low expression (613):
SCMH1, THBS2, PGM5, RAB32, PLEKHO2, MCEE, CEP290, CMTM2, LUM, XKR4, MET, GATA6, SLC25A45, NOL11, NCF1, MRPL33, DMRT2, STXBP2, PDIA5, GGT6, MYLK4, RNF139, EXOSC6, CDC37, MYOZ1,
TSLIG3A, JAML, NUDT17, C11orf24, HSPB1, PDZK1IP1, RCC1L, NCSTN, HMOX1, ARHGAP30, REEP6, NHEJ1, RPAIN, MLEC, FETUB, USP1, LRRC58, PLA2G2C, RPS6KB1, CD5, METTL5, TMEM213, EIF6, TRH, PHTF2,
PRR16, CIMAP1D, SELE, BTG3, ACY3, BTN1A1, GLMP, C2CD4A, ISX, UPP1, LUC7L, AZIN1, XCR1, FBRS, RRP36, KRT80, MAIP1, KRT24, LARP7, PROZ, THAP7, GPN2, RETREG1, ANKLE2, SI,
CRISPLD2, HAT1, ANKAR, TSTD1, RPL18A, THRSP, TCEAL5, MCRS1, ZNF672, GZMH, SIPA1L3, MORC1, BCL2L13, S100A14, CTHRC1, PPFIA2, PARP14, TDO2, HYAL3, YAP1, C1R, ATF6, PCDHGC5, PRKD1, SUGT1,
SLC4A5, NDST3, NUF2, PDE6H, ARHGEF9, ZCCHC8, FANCB, LIPI, DDAH2, GSTM4, TM6SF1, OTOP3, TUSC2, SMCO2, RAB39A, TGM1, BORCS7, VILL, NCOA2, UGT1A1, RILPL2, GLTPD2, C1QTNF7, TMEM161B, TMEM253,
DVL2, FOXR2, UBE2D2, TEX12, FST, JPH1, ECE1, GP9, EIF3B, CCR1, ARHGAP24, TCIM, ROR1, TANC1, SYTL5, KLHL31, FBXO48, CSRNP2, SYCP1, MKNK2, ZC3H18, YIPF4, CNTD1, NOL4, KLK7,
RBP1, ACOT1, GRHL1, ZNF469, CEP95, SYCN, SMOC2, TBR1, RPA3, TSHZ1, C1orf35, PTGIS, FYB2, CCL21, TSPAN31, SERPINA6, ST6GALNAC6, CDK5RAP1, CD7, PIGN, TNFRSF18, DGLUCY, ATG14, MATN1, PRX,
PLSCR1, MMP2, SORBS2, DNAJB11, FITM1, GDNF, KIN, PELI2, SH3BGRL, ITGB3, LYRM9, SFTPA1, HEYL, RIBC1, UCK2, CCDC8, ADAD2, ECI1, WARS2, LANCL2, FANCM, LCK, STARD8, PUDP, SON,
KLHL12, KCNRG, MIEN1, ELOVL3, ING4, ZYG11A, GIP, SEL1L3, RAB5IF, HSPG2, AADACL4, HSD3B2, MEP1A, NANP, PRXL2C, OR4B1, NFXL1, MAML3, ASGR2, SMARCE1, HOXC8, KLHL27, TTC36, ZBED3, SPATA21,
METTL13, NALCN, REEP4, SERPINA5, IL17RD, LIN54, BCL7C, PDYN, IFT57, YRDC, LOC728637, ZDHHC18, HENMT1, TAS2R13, APBA2, LDLRAP1, KRT25, SLC39A6, CSNK2B, MRPL12, ISG15, TAB2, TTC13, OPA3, SPTLC1,
GBA2, SLC25A20, MRPL36, MRPL43, OLFML2B, PTGR1, LAMA5, SKIC2, ZDHHC19, PRMT6, TRPC6, CAP1, EDA2R, ACP2, OR2V2, BDKRB2, DPEP1, RAB7B, GYPC, DHX40, BBS1, TMEM38B, SLK, ARSA, RAD51D,
ARHGAP9, RASGRP4, TMEM252, IL27, PEAK1, MST1R, PRKD3, CREB3L4, DENND1C, ADRB2, MAPK4, CASS4, BOLA3, BCHE, NIFK, NLRX1, YBX1, FTSJ1, GGH, COL4A4, RBAK, ADORA2B, METTL6, OTOL1, POC5,
FBXO43, GPR143, RAD51AP1, EVC2, CNDP2, COQ8B, COMMD1, GINS3, XKR7, TRIM60, ZNF317, THEM5, PARD3B, TRIAP1, PRSS36, SLC25A22, YIPF5, CACNG3, OC90, ACAP1, MSI1, MSH4, NDUFB3, LRRC71, PPM1L,
COL20A1, ZNF638, PABPC4, SYTL3, ARID3A, MRPL44, CAV2, COQ10B, MAP3K1, GABRA2, FBLIM1, GATA4, TAL2, MOB1B, SLC22A3, PADI6, TYMS, ATP6V0A4, GANC, SEC16B, DIAPH3, GNB1, COPE, NMI, ANTXRL,
CDC73, SPMIP3, PROSER1, LGR4, TAB3, C2orf69, DSCC1, CA7, DCUN1D3, TRMT5, SAA1, FAM167B, ADGRB1, IQGAP2, POU2AF2, GXYLT2, KNG1, PWP1, TIMM50, CRTAP, CDHR5, STRA6, RGS20, PLA2G4D, CWC27,
SERPINE1, HOXD4, RAB3GAP2, OCEL1, EPC2, UPK1A, APOF, SIGLECL1, CCHCR1, NIBAN1, NPC2, MANEA, S100A5, BORA, KRT23, CFAP119, FKBP7, MOCS3, SMYD4, VWA3B, MICU1, FBXL20, NXNL1, PLXNA2, COPS7B,
APOA2, NAB1, TGFBR3, PPP1R9B, TERT, NAPRT, C8A, CENPE, RHEBL1, CCDC33, COCH, UFSP1, AVPR2, NAT8, BBLN, SP8, SSC5D, PRKAG1, FOXD2, KLF10, STARD13, OLFM1, ZC3HC1, AAMDC, STEAP1,
PFKM, GID8, ATF4, PCDHAC2, CCDC157, ARF6, NKAPL, GTF2H1, MTHFD2, LATS1, THYN1, ACTN4, CD226, TAS2R39, NMRK1, PRR15, MRPS12, CXCR3, OPA1, PPP1R14D, SP7, FABP2, LCMT2, GAPDHS, ALDH16A1,
NSMCE1, RNPEPL1, CD8B, BRPF1, BCL2L11, DEGS2, NMT2, SLC4A11, GALK1, IQCE, SNRPB2, PLPPR4, TRIM45, RFTN2, HNRNPH2, HHIPL1, TMEM116, ECM1, YJU2B, TOR1B, TMEM171, LIMA1, MRPS21, CD22, TRIM33,
PODN, TMEM114, SF3B1, FBP1, ANKRD22, COL14A1, ESCO2, PPP1R3C, ALG8, TLE4, RPAP2, SERINC2, WNT4, FHL2, NTN4, SLC4A10, KATNIP, NUDT22, NAF1, MEPCE, TPK1, TNNT3, RABL3, FHIP1A, GPD1,
MMP20, RMND1, UQCRQ, MAP2, TOR1A, MFAP4, LCMT1, ATP2C2, RALB, POLR3C, TSSK1B, GIT1, CMPK1, KRAS, NTMT1, SWSAP1, TBC1D12, RASL11B, PHYHIP, CETN1, KLK8, TPD52L3, REXO2, ZNF148, NIPAL1,
PRKAG3, NUDT9, LSM4, CIB3, CUL4A, ANKS1B, THOP1, C8orf33, UGP2, GCLC, ZBTB38, NINJ1, DNAJA1, SLIT3, MCU, ACTL7A, NAALADL1, CLMP, SMAD4, CCDC81, LBR, BCL6B, AGFG2, FKRP, WBP4,
SMG5, FAM90A1, EGLN1, DSN1, PTPN22, E2F7, IKZF3, HTR3A, GIN1, PROCR, NFIA, BRDT, CYP2U1, ACSM3, KLF3, RNF40, MTR, GFM2, RTP1, TAF5L, C5orf46, MTMR12, CENPL, CTSK, EIF3A,
NQO2, C3orf38, APOBEC3B, CCL20, FOXF1, PRDX4, NRCAM, TWF1, CCDC70, APLF, PAK6, PRSS23, WDR25, INSIG2, DDX10, OLIG2, DPM1, RNF121, KLC3, ANGPTL2, CALN1, ENPEP, MRPS18B, RNASE1, CCPG1,
CLIP4, ZCCHC24, NUCB2, RNF181, PPP2CA, ATP10A, PKD2, SBNO1, MEN1, C2, ARC, IL18, ETFDH
